Disease: MED12-related intellectual disability syndrome
Species: Homo sapiens
Database: GenCC gene-disease validity submissions
Identifier: MONDO:0100000

Genes (1):
- MED12 (mediator complex subunit 12): definitive (x-linked, ClinGen) PMID:16344459 PMID:16565090; strong (x-linked, PanelApp Australia) PMID:27312080 PMID:30006928
